RTBDN (Homo sapiens): relations recorded in MSigDB transcription factor motif sets

RTBDN has its expression controlled by E2F1; E2F4; MAX; MEF2A; MYC; NRF1; RB1; SP1; TFDP1; TFDP2.